Organism: Homo sapiens
Source: Enrichr library Jensen DISEASES Curated 2025
Set type: genes associated with a disease
Resource: http://diseases.jensenlab.org/

Genes (11):
- AR (androgen receptor)
- ASAH1 (N-acylsphingosine amidohydrolase 1)
- BICD2 (BICD cargo adaptor 2)
- BSCL2 (BSCL2 lipid droplet biogenesis associated, seipin)
- DYNC1H1 (dynein cytoplasmic 1 heavy chain 1)
- GARS1 (glycyl-tRNA synthetase 1)
- IGHMBP2 (immunoglobulin mu DNA binding protein 2)
- REEP1 (receptor accessory protein 1)
- SMN1 (survival of motor neuron 1, telomeric)
- SMN2 (survival of motor neuron 2, centromeric)
- UBA1 (ubiquitin like modifier activating enzyme 1)

Gene set: SPINAL MUSCULAR ATROPHY
